Gene set: dendrite
Species: Homo sapiens
Database: Harmonizome dataset COMPARTMENTS Curated Protein Localization Evidence Scores
Description: A neuron projection that has a short, tapering, often branched, morphology, receives and integrates signals from other neurons or from sensory stimuli, and conducts a nerve impulse towards the axon or the cell body. In most neurons, the impulse is conveyed from dendrites to axon via the cell body, but in some types of unipolar neuron, the impulse does not travel via the cell body. (Gene Ontology, GO_0030425)
Set type: cellular component
Association: protein-cellular component associations by integrating evidence from manual literature curation
Measurement: association by literature curation

Genes (358):
SLC32A1, EPHA5, KCND2, GRIA4, NCDN, DNM2, SPOCK1, DTNBP1, NLGN4X, ACAD9, HTT, TRIM9, RAB27A, FRMPD4, TAOK2, TPGS1, CAPRIN1, GRIN1, APP, SOD1, CABP1, PPP1CA, MPDZ, SRGAP3, LRRK2,
SRGAP2, ATXN10, GCHFR, NCS1, DNER, HOMER2, ATP1A3, SYNPO, SHANK1, DBN1, ANKS1B, ALS2, SKOR1, CACNA1C, ACTN2, GRM7, CPLX2, RGS14, PRKCG, CDK5, CACNG5, KPNA5, KPNA1, ARFGEF2, ARHGEF15,
NSMF, STAU1, GRIA1, PI4K2A, HDAC6, RACK1, RBM3, FARP1, APOD, APOE, PLK2, NF1, ZFYVE27, RAB17, TENM2, DNM3, EPHB2, CDK5R1, NETO1, CACNG8, BNIP3, CLU, GRIK3, SYNDIG1, PDLIM5,
ZNF385A, FGF13, SACS, MME, GPER1, PAK1, PTPRO, DLG4, STRN, MAGI2, RPL28, NR1D1, RPS6, CALB1, TMEM185A, SEMA4C, CNIH2, RELN, TRAPPC4, CHRNA3, OPA1, CRHBP, STAT1, CAPN2, EPHA4,
NEURL1, CHRNA4, SRCIN1, MAGEE1, CPEB4, CNIH3, STRN3, SARM1, ATCAY, SIPA1L1, CPEB3, SHISA9, ADCY2, GRID1, SHANK2, GRIK5, P2RY1, GRIN2D, GRIK4, GRIK2, GRIK1, GRIN2A, CRIPT, GRIN2B, GRIN2C,
NLGN1, GRID2, COBL, GRM1, GRM5, CCR2, AXIN2, UHMK1, PSEN1, AXIN1, PSEN2, TP63, GIPC1, GRIA2, FZD3, PTK2B, BSN, GRIN3B, GRIA3, GRIN3A, KCNN2, MAP1S, PRKAR2B, RAB5A, DVL1,
MC1R, DRD2, MTMR2, WFS1, CNTNAP2, ACHE, CTNNB1, IL1RAPL1, CDKL5, LRP4, HOMER3, CNTNAP4, CACNA1B, NETO2, PPP1R9A, ADD1, CACNA1A, RCVRN, NCF1C, HOMER1, CADM1, ILK, SYNGAP1, DDN, PLXDC1,
BMPR1A, ZDHHC5, NCF1, KCNJ2, BGLAP, KCNB1, CRMP1, TNK2, DICER1, HTR5A, GABARAPL1, SNAP47, ITPR1, ASIC2, NPFF, CNGA3, PRSS12, HCN1, MIB1, SUMO1, PPP1CC, PRKCA, SEMA3A, LZTS1, CCK,
PLCB4, SLC9A6, MYH10, UBXN1, TACR1, PPP1CB, FYN, MAX, KCND3, KNDC1, HTR6, UCN, IFNGR1, NPM1, PTEN, SEZ6, ADA, LAMA2, NTRK1, CCNG1, IFT20, PTPRK, BMPR2, FEZ1, CPNE6,
TANC1, SLC12A5, NTRK2, SLC1A4, PML, RAB8A, KLHL1, GRK4, ADORA1, PALM, PDE2A, RARA, BECN1, DRD4, CRHR1, DAB1, MAPK1, SHARPIN, DENND1A, P2RX6, FLNA, SYN1, RAB8B, ARHGEF2, AMFR,
CANX, ZWINT, CYBA, CYBB, CHRFAM7A, HTR2A, PALMD, CCN3, RGS11, RGS10, PREX1, P2RX4, P2RX2, KLHL17, ACTN1, RIN1, KCNA1, ADCY10, ADCY9, ADCY4, PCSK2, ADAM10, CNR2, PPT1, IGSF9B,
LPAR1, PTCH1, FMR1, RGS7, P2RX3, FBXO45, CHRNA7, MAP2, LRP8, PEX5L, IGSF9, TH, EPHA7, AQP11, LRRC4, TXN2, LYN, SOS1, ITGA8, EIF5A, DBNL, IL6ST, AVP, CPLX1, DPYSL2,
DPYSL5, BEGAIN, ATP1A2, MAP2K4, MAP2K1, MYL7, SCN8A, ANK3, RHEB, GNAS, UBE2I, GABRA5, ITPKA, YWHAZ, FBXO2, MYD88, BRINP3, EPS8, KCNIP1, KCNIP3, KCNIP4, CHL1, ACVRL1, PLK3, STX3,
NUMA1, GRM3, DLG1, MAPK8IP3, MAPK8IP1, KIRREL1, SLC8A3, LAMP1, KCNJ14, GSK3B, PURA, CTNND1, CHRM1, CHRM3, ACTB, DLG3, ARRB2, ARRB1, GRM4, TSC2, MAF1, PSD2, OPHN1, IGF2BP1, IFT57,
IFT52, GNB1, CAMK2N1, THY1, GRIP1, INPP5J, PIAS3, JPH4
